Organism: Mus musculus
Source: Gene Ontology annotations
Aspect: biological process
Evidence codes: IEA electronic annotation; IMP mutant phenotype; ISO sequence orthology

Genes annotated directly (6):
- Cst3 (cystatin C): involved in, ISO
- Ddr2 (discoidin domain receptor family, member 2): involved in, IEA; ISO
- Gpnmb (glycoprotein (transmembrane) nmb): involved in, IMP (occurs in brain) PMID:25010402; IEA; ISO
- Hand2 (heart and neural crest derivatives expressed 2): involved in, IEA; ISO
- Thbs4 (thrombospondin 4): involved in, IMP PMID:22362893
- Trp53 (transformation related protein 53): acts upstream of or within, IMP (regulates tissue remodeling) PMID:22044588

Further genes annotated to more specific terms (85):
- Abi3bp (ABI family member 3 binding protein)
- Abr (active BCR-related gene)
- Adam8 (a disintegrin and metallopeptidase domain 8)
- Ager (advanced glycosylation end product-specific receptor)
- Agt (angiotensinogen)
- Ahsg (alpha-2-HS-glycoprotein)
- Arap1 (ArfGAP with RhoGAP domain, ankyrin repeat and PH domain 1)
- Bcr (BCR activator of RhoGEF and GTPase)
- Ca2 (carbonic anhydrase 2)
- Calca (calcitonin/calcitonin-related polypeptide, alpha)
- Cartpt (CART prepropeptide)
- Cd24a (CD24a antigen)
- Cd38 (CD38 antigen)
- Ceacam1 (CEA cell adhesion molecule 1)
- Cldn18 (claudin 18)
- Csf1r (colony stimulating factor 1 receptor)
- Csk (c-src tyrosine kinase)
- Cyp19a1 (cytochrome P450, family 19, subfamily a, polypeptide 1)
- Dcstamp (dendrocyte expressed seven transmembrane protein)
- Def8 (differentially expressed in FDCP 8)
- Dlk1 (delta like non-canonical Notch ligand 1)
- Dusp18 (dual specificity phosphatase 18)
- Egfr (epidermal growth factor receptor)
- Fcgr4 (Fc receptor, IgG, low affinity IV)
- Fgfr3 (fibroblast growth factor receptor 3)
- Flt4 (FMS-like tyrosine kinase 4)
- Fshb (follicle stimulating hormone beta)
- Fshr (follicle stimulating hormone receptor)
- Gata4 (GATA binding protein 4)
- Gja1 (gap junction protein, alpha 1)
- Gpr137 (G protein-coupled receptor 137)
- Gpr137b (G protein-coupled receptor 137B)
- Grem1 (gremlin 1, DAN family BMP antagonist)
- Hamp (hepcidin antimicrobial peptide)
- Hrg (histidine-rich glycoprotein)
- Iapp (islet amyloid polypeptide)
- Idua (iduronidase, alpha-L)
- Il18 (interleukin 18)
- Il20ra (interleukin 20 receptor, alpha)
- Il6 (interleukin 6)
- Inpp4b (inositol polyphosphate-4-phosphatase, type II)
- Inpp5d (inositol polyphosphate-5-phosphatase D)
- Itgav (integrin alpha V)
- Itgb1 (integrin beta 1 (fibronectin receptor beta))
- Itgb3 (integrin beta 3)
- Kiss1 (KiSS-1 metastasis-suppressor)
- Kiss1r (KISS1 receptor)
- Klf6 (Kruppel-like transcription factor 6)
- Lep (leptin)
- Lepr (leptin receptor)
- Lrp1 (low density lipoprotein receptor-related protein 1)
- Lrp6 (low density lipoprotein receptor-related protein 6)
- Ltbp3 (latent transforming growth factor beta binding protein 3)
- Mc4r (melanocortin 4 receptor)
- Mdk (midkine)
- Nf1 (neurofibromin 1)
- Oscar (osteoclast associated receptor)
- P2rx7 (purinergic receptor P2X, ligand-gated ion channel, 7)
- Pdk4 (pyruvate dehydrogenase kinase, isoenzyme 4)
- Plekhm1 (pleckstrin homology and RUN domain containing M1)
- Pparg (peroxisome proliferator activated receptor gamma)
- Ppp3ca (protein phosphatase 3, catalytic subunit, alpha isoform)
- Prkca (protein kinase C, alpha)
- Ptger4 (prostaglandin E receptor 4 (subtype EP4))
- Rock1 (Rho-associated coiled-coil containing protein kinase 1)
- Rock2 (Rho-associated coiled-coil containing protein kinase 2)
- Rufy4 (RUN and FYVE domain containing 4)
- S1pr1 (sphingosine-1-phosphate receptor 1)
- Sfrp1 (secreted frizzled-related protein 1)
- Siglec15 (sialic acid binding Ig-like lectin 15)
- Slc4a2 (solute carrier family 4 (anion exchanger), member 2)
- Spp1 (secreted phosphoprotein 1)
- Src (src proto-oncogene, non-receptor tyrosine kinase)
- Suco (SUN domain containing ossification factor)
- Syk (spleen tyrosine kinase)
- Syt7 (synaptotagmin VII)
- Tmbim1 (transmembrane BAX inhibitor motif containing 1)
- Tmem119 (transmembrane protein 119)
- Tmem64 (transmembrane protein 64)
- Tnfrsf11a (tumor necrosis factor receptor superfamily, member 11a, NFKB activator)
- Tnfrsf11b (tumor necrosis factor receptor superfamily, member 11b (osteoprotegerin))
- Tnfsf11 (tumor necrosis factor (ligand) superfamily, member 11)
- Ubash3b (ubiquitin associated and SH3 domain containing, B)
- Vegfa (vascular endothelial growth factor A)
- Ypel4 (yippee like 4)

GO term: regulation of tissue remodeling
Any process that modulates the frequency, rate, or extent of tissue remodeling.
Identifier: GO:0034103
Synonyms: regulation of tissue remodelling
Parent terms: is a regulation of multicellular organismal process
Regulates: regulates tissue remodeling
Child terms with annotated genes: negative regulation of tissue remodeling (34); positive regulation of tissue remodeling (7); regulation of erythrocyte clearance (2); regulation of bone remodeling (67); regulation of blood vessel remodeling (10); regulation of connective tissue replacement (8)
